Curated Gene Ontology annotations of one organism
Evidence codes: ISS sequence or structural similarity

host cell cytoplasm (cellular component, GO:0030430)
- PA (Protein PA-X): located in, ISS

host cell mitochondrion (cellular component, GO:0033650)
- PB2 (Polymerase basic protein 2): located in, ISS

host cell nucleus (cellular component, GO:0042025)
- PB2: located in, ISS
- PA: located in, ISS

Organism: Influenza A virus (A/Chicken/Hong Kong/220/97 (H5N1))
